cellular response to organonitrogen compound
Homo sapiens, Harmonizome dataset GO Biological Process Annotations 2015

Any process that results in a change in state or activity of a cell (in terms of movement, secretion, enzyme production, gene expression, etc.) as a result of an organonitrogen stimulus. An organonitrogen compound is formally a compound containing at least one carbon-nitrogen bond. (Gene Ontology, GO_0071417)

Link: http://amigo.geneontology.org/amigo/term/GO:0071417
Set type: biological process

Genes (297):
UROS PRKN GABRG2 INPP5K ADCY4 POR HTR1B AKT2 GSK3A ATP2B4 PDGFC RAP1B SH3BP4 PDE3B KAT2B JUP UBR2 PDE2A KCNJ11 BRCA1 GHSR SIRT2 PRKAR1B EGR3 ADCY9
RYR3 PRKCI GABRB3 SSH1 CTNNB1 PCSK9 FOXO1 NR1H4 SLC38A9 SELENOS SLC5A5 USF1 PDXP CYBA GNG12 MMP3 FGR YES1 AKAP6 EGR4 STAT1 GNB3 PRKACG PIK3R1 KLF1
ICAM1 SLC9A1 AQP9 TRPV1 GSTM2 NSMF HSP90B1 PDPK1 FER GPD1 CPEB3 PTGS2 COL1A2 GOT1 INHBB UBR1 KLF4 BCL2L1 PRKAR2A SSTR5 GABRB1 PPP1R9B TREM2 DIAPH1 SLIT2
PRKACA MEF2C COL1A1 TNF LAMTOR4 APOBEC1 LRRK2 RAPGEF3 SLC26A6 ADCY1 KLF11 KCNQ1 RAP1A GNG8 LPIN1 SOCS1 IGFBP5 COL6A1 RRAGD GFPT1 PDGFD GNB2 RAD51 KLF2 AQP1
UMODL1 CPEB1 SLC26A3 NKX6-1 RAPGEF2 COL5A2 GNRHR ADCY8 ITPR2 PKLR HDAC5 DNMT3B IPO5 CCL2 APEX1 CDH1 GNB1 STC1 MSX1 SLC6A4 CRH RAB10 DNMT3A CAPN2 APRT
CAV1 RRAGA SSTR4 ABL1 ADCY6 EDN1 INSR MMP2 SOD1 DDC HRH1 GLP1R COL4A1 ADIPOQ UBE2B GNG5 APLP1 MAX IRS2 YWHAG CSK TH AIF1 HCK RAB13
C2CD5 CAPN10 PPARG HCN3 COL3A1 SSTR3 SLC8A1 RAB8B GABRB2 GNG4 ADCY3 KLF10 EGFR FYN CAMP GNG13 NOX4 VAMP2 CASQ2 HDAC9 LAMTOR3 PAK1 PRKACB BAD COL16A1
ADCY5 ASS1 GNB4 CFTR AOC1 KLF3 NTRK1 CTNNA1 GHRHR PRKDC RIPK2 PDE4D GABRA1 RRAGC GNG3 RRAGB AKT1 GPR173 SPIDR PDGFRA BLM EGR2 GNG7 GPLD1 HCN4
CRHBP OPRM1 CEBPB ARG1 P2RY11 KLF5 LAMTOR5 GPER1 ADCY2 LCK SSTR1 CYP11A1 CRHR2 NEURL1 RAPGEF1 SORBS1 IRS1 CHEK1 IL1RN DNMT1 KLF15 TLR2 WNT10B SSTR2 SLC34A1
RELA PDE4B CRHR1 PDE3A MGARP PIK3R2 MYO5A LAMTOR1 DENND4C GCG SLC25A33 PLA2G1B AKAP9 PRKAR2B NOD2 WNT1 EGR1 ADCY7 RPTOR ZEB1 CPEB4 AANAT LYN TBC1D4 ACSL6
MTUS1 HCN2 UCP2 GCK PARP1 SRC XBP1 SFRP1 SLC2A4 LAMTOR2 RYR1 WDTC1 RAB31 GNG2 MAS1 GLP2R NFKB1 STAR RAB12 PAX6 RHOQ P2RX4 SNCA GCGR DRD1
RYR2 MDM2 CPS1 SLC8A3 DRD5 BLK TRIB3 ARHGEF2 AQP8 GNG11 GNG10 WT1 KCNE1 ENPP1 HCN1 PPAT RAB8A PRKAR1A BDNF DMTN SOX9 CPEB2
